Organism: Homo sapiens
Source: GenCC gene-disease validity submissions

Genes (1):
- PPARA (peroxisome proliferator activated receptor alpha): limited (autosomal dominant, PanelApp Australia)

Disease: cholesterol metabolism disease
Identifier: MONDO:0045008
